Organism: Canis lupus familiaris
Source: Gene Ontology annotations
Aspect: biological process
Evidence codes: IEA electronic annotation; ISS sequence or structural similarity

Genes annotated directly (2):
- AQP1 (aquaporin 1): involved in, ISS; IEA
- NUMBL (NUMB like endocytic adaptor protein): involved in, IEA

GO term: lateral ventricle development
The process whose specific outcome is the progression of the lateral ventricles over time, from the formation to the mature structure. The two lateral ventricles are a cavity in each of the cerebral hemispheres derived from the cavity of the embryonic neural tube. They are separated from each other by the septum pellucidum, and each communicates with the third ventricle by the foramen of Monro, through which also the choroid plexuses of the lateral ventricles become continuous with that of the third ventricle.
Identifier: GO:0021670
Parent terms: is a animal gross anatomical part developmental process; part of telencephalon development; part of ventricular system development
